Disease: developmental and epileptic encephalopathy 112
Species: Danio rerio
Database: Alliance of Genome Resources disease annotations
Description: A developmental and epileptic encephalopathy that is characterized by a wide range of seizure types, including focal and generalized seizures and that has material basis in heterozygous mutation in the KCNH5 gene on chromosome 14q23.
Identifier: DOID:0051084
Synonyms: DEE112; KCNH5-related disorder
Parent terms: is a autosomal dominant disease; is a developmental and epileptic encephalopathy
Evidence codes: IEA electronic annotation

Associated genes (2):
- kcnh5b (potassium voltage-gated channel subfamily H member 5b): implicated via orthology, IEA based on KCNH5 (Hsa)
- kcnh5a (potassium voltage-gated channel subfamily H member 5a): implicated via orthology, IEA based on KCNH5 (Hsa)
